Organism: Homo sapiens
Source: Harmonizome dataset TargetScan Predicted Conserved microRNA Targets
Set type: microRNA
Association: target gene-microRNA associations predicted using conserved miRNA seed sequences
Measurement: association by computational motif search

Genes (344):
ENTREP3, COCH, CHD1, DDX46, PREPL, RAI1, STBD1, FGD6, PDCD10, RAB31, AP2B1, KCNK3, TRIM3, NR1D2, TARS3, TNNT2, KCNK10, EIF3F, THBS1, MAPK4, ROCK1, KLHL1, TRAPPC6B, TM2D2, DYRK1A,
ZNF654, BEST1, CFAP126, CALR, KATNBL1, TSPAN18, KIF5A, PGAM1, SMG7, MEIS1, DERL1, GALNT1, NFAT5, RUNX3, SMIM21, PHKA1, PDE3A, USP25, LZTS2, C10orf62, TXLNG, SH2D5, NALF2, ADNP, HLA-E,
CYP46A1, ANKH, MARK1, POLR2J3, TMF1, DCTD, TMEM140, NINL, GAPDH, LINC02872, CECR2, APMAP, RAB5B, RFX7, SAT1, NREP, PARVA, CAPRIN1, PEX19, PAX3, RNF38, ABHD17B, PPM1L, YWHAQ, ST8SIA4,
AP1S2, EBF1, TBX15, ETNK1, ZYX, RIMS3, HOXA1, PAXBP1, SDC4, KLHL29, ARHGEF11, GIGYF1, GNAO1, ZNF781, CDS2, PLXNA2, PAFAH2, CASKIN1, BAMBI, SREK1IP1, PCYT1B, PRKCE, PTP4A2, CS, CACNB2,
PAIP2, UHRF2, MLLT3, NOX4, SIX4, ERP44, GATAD2B, RUNDC3A, ZNF706, EBF3, DLC1, ECE1, GABBR1, FBXO32, TMEM151B, PTPRG, COL15A1, CACUL1, ZSWIM6, MBNL1, KIAA0753, EML3, FLNC, PLCE1, TRPM4,
SLC35F3, MYRF, DENND6A, ADIPOR2, ZNF114, MTCL3, CDKN1B, TET3, KCNK5, RANBP10, RELN, ZNF776, ZCCHC4, NTRK3, ORAI3, RORA, GABRB3, CDK16, MPZ, PCNX1, RPS6KA3, EYA4, MTMR12, UST, SAR1A,
MAP3K11, ZNF579, PAPLN, PARP12, WDR44, ZDHHC9, SRL, STAC, MAPT, PRRT4, QTRT2, TOMM20, BTBD7, TCF4, MTPN, KCNIP4, ITGA3, SLC4A8, SP3, PLPPR2, ACOX1, TMEM150C, UBE3B, STK38L, POU3F1,
ARF1, IGF1, TNKS2, ALDH1A3, ADAMTS6, CEMIP, TANC2, SOX5, ZMIZ1, KTN1, SHOC2, DCP1A, FZD6, C8orf44-SGK3, MIER2, SSR3, C6orf62, CCDC120, SGK3, SPTBN4, CBL, PNPLA6, TRIOBP, SV2A, PTCH1,
SYNJ2, RASGRP4, KRAS, EVI5L, SRGAP2, PDS5A, ITPRID2, TMEM33, CNOT2, MAT2A, BLTP3A, EIF4G2, SPRED2, GOLGA1, BCL7A, ATXN7, BLOC1S5, NAV2, SPOCK2, DESI1, RLIM, DDX3X, CDH5, PMAIP1, COPS2,
JUNB, ZNF618, MRPL49, LIN7C, BAZ2B, FAM76A, IPO9, OTUD7A, MAPK1IP1L, KMT5A, NECTIN2, TET2, PRPH2, SYT2, DDR1, MRTFB, STIMATE, ADAMTS19, EMILIN2, CUX2, DCC, ARSJ, DSTYK, PLEKHH1, NEK7,
GRIK3, UHMK1, PLOD1, NCOR1, IKBKB, SPTBN1, SEMA3A, TNS1, ANTXR2, LCOR, ARHGAP42, NLK, TENT4B, LRCH4, ACVR1B, ERLIN1, NAV3, EXTL3, GRIN1, STAC2, LAMC1, SPRY3, PRP4K, FGF9, PGAP4,
TENT5A, MICAL3, SRSF10, KLF12, GPD1, DCAF15, CREBZF, RIMKLB, GAB1, SGMS2, CHRNB2, RAP2B, STAT5B, BRD3, PXN, BTG1, CCNJL, CA7, LIFR, LASP1, RNPEPL1, STX1B, EFNB1, ATXN3, MTF1,
CSRNP2, HYCC2, DCX, CD209, ARHGEF12, POU2F1, PPP1R9A, MED1, C5orf24, TGFA, WDR82, FOXP2, SH3PXD2A, NFIA, TOM1, SLITRK4, KITLG, ONECUT2, PLEKHM3, PLAG1, GREM1, PCLO, CPEB2, ATXN1L, ZNF148,
MAP3K2, CANX, UBN2, PTGIS, CNOT6L, MBNL3, IGF1R, SCN2B, PAPPA, RBM8A, LPP, TFAP2B, SERPINE1, SPRN, ELFN2, DLG2, NDST1, KIF3B, SCD

Set: hsa-miR-4302
Link: http://www.targetscan.org/cgi-bin/targetscan/vert_70/targetscan.cgi?mirg=hsa-miR-4302
